# Glycogenosis, Type VII. Tarui Disease

Organism: Rattus norvegicus
Source: SMPDB, Enrichment Map gene sets
Note: members projected from human orthologs

Genes (12):
- Aldob (aldolase, fructose-bisphosphate B)
- G6pc3 (glucose 6 phosphatase catalytic subunit 3)
- Pkm (pyruvate kinase M1/2)
- Gpi (glucose-6-phosphate isomerase)
- Eno1 (enolase 1)
- Pgk2 (phosphoglycerate kinase 2)
- Bpgm (bisphosphoglycerate mutase)
- Gapdhs (glyceraldehyde-3-phosphate dehydrogenase, spermatogenic)
- Slc2a13 (solute carrier family 2 member 13)
- Galm (galactose mutarotase)
- Tpi1l2 (triosephosphate isomerase 1 like 2)
- Pfkp (phosphofructokinase, platelet)

Identifier: SMP0120596
